Organism: Mus musculus
Source: Enrichr library MGI Mammalian Phenotype 2017
Set type: genes associated with a phenotype

Genes (60):
Plcb1, Phex, Acp5, Ccn2, Mks1, Fgfr3, Prrx1, Pthlh, Gdf5, Mmp14, Hells, Fstl1, Col2a1, Ift88, Grem1, Sox9, Shh, Hspg2, Fgf9, Ror2, Src, Gli2, Egr2, Ihh, Ptpn2,
Amer1, Zbtb16, Fos, Rps6ka3, Postn, Plxna1, Zmpste24, Inpp5d, Traf6, Lrrk1, Lgi4, Col1a1, Col1a2, Itgb1bp1, Matn3, Smpd3, Fgf23, Idua, Tnfrsf11b, Fuz, Cdkn1c, Pds5b, Ebf2, Rgs10, Pcolce,
Phospho1, Bmp5, Lifr, Cilk1, Pkdcc, Col7a1, Sh3bp2, Gusb, Ostm1, Il6st

Set: MP:0003723 abnormal long bone morphology
